Transcription factor: ZNF879 (zinc finger protein 879)
Species: Homo sapiens
Database: ChEA3 tissue library, lymphatic
Content: genes co-expressed with the factor in samples of this tissue

Co-expressed genes (300):
ZFP28, ZNF501, RGR, ZFP3, ZNF33B, RP11-3K24.3, TTC17, ZNF582, CTD-2522E6.4, RP3-340B19.2, SEC14L3, TCEANC, PATE2, ZNF180, ZNF606, ZNF573, RP3-468K18.6, ZNF890P, IFT88, AC013470.8, GPR83, HMGA1P2, RP11-631M21.7, RP11-687F6.4, RP11-360D2.2,
PCDHA5, MTHFD1P1, R3HDM2P2, ZKSCAN5, TBCK, RPL7L1P10, GUF1, ZNF432, DNAJC16, WFDC11, RP11-220I1.4, SIAH3, RP11-572M11.2, DAOA, THAP5, SEC22A, RAB2B, HMGB1P14, PAN3, TM4SF20, AL513412.1, RPS3AP46, CCDC83, AGGF1P8, NDUFAF4P4,
RP11-167N24.3, ZNF491, RP1-37M3.8, KCNIP4, SPIN3, ZNF175, CTD-2262B20.1, ZNF85, UBE2V2P3, PGBD2, RP5-1198O20.5, RP11-603K19.1, ZNF484, ANKRD62, SENP7, ZNF141, RP11-193I22.2, ZNF285, CCDC62, RP11-277I20.2, DPP8, THAP12P9, ABHD17AP1, RP3-406A7.5, RP11-391J13.1,
RPL36AP29, UTP25, STK31, TDRD12, SRSF12, NUTM2G, CTD-2561J22.2, ATP5MGL, AC000367.1, TATDN1P1, DUTP6, EDDM3CP, HTN3, ETF1P1, CCDC160, TLK1, ZNF407, PDE6H, ZMYM6, TTPAL, CTD-2349B8.1, UBE2FP1, NLRP9P1, RHOXF2B, DDX6,
GAPDHP31, GPALPP1, ZNF543, ITFG2, USP9YP3, ZNF209P, ZNF880, NRBF2P3, RP11-674I16.2, ANKRD45, CLDN18, PSEN1, DPY19L1P2, RP11-38O23.4, USP45, FTLP5, ATAD2B, ZG16, AC022153.1, CICP23, AC010412.1, AC022405.1, H1-8, DDX6P2, TRIM13,
CEP135, RP11-40H20.5, ANKRD42, AC008565.1, ZNF681, EEF1B2P5, ZNF847P, WASH4P, RP11-569G9.7, CCT4P2, TSEN15P2, ZNF737, TSSK1A, OSTCP5, RP11-51L5.3, DNAI7, TP53BP1, ZNF92, RNF19BPX, CTD-2275D10.2, AL358852.1, NAP1L4P1, AC009945.4, RP11-454F8.2, RP11-108O10.8,
UBQLN4P2, AC005758.1, TMOD4, ZNF233, MED17, MAML2, RP11-188I24.1, AC068657.2, RP11-560G2.2, HTR5BP, RP11-420A21.1, ZNF100, TMEM232, DTD2, ZNF678, NF1P5, ARIH1, ZNF677, SLC24A2, AC013474.4, PIGUP1, TRAPPC2P5, MTND6P18, AC013262.1, DUXB,
BTF3L4P4, APOBEC3D, CTD-2528L19.3, MTCO2P31, OR7E117P, UNC93B4, CSPG4P3Y, RP11-204E4.4, FAM151B, LIPJ, CSPG4P4Y, REXO1L8P, OR8B3, SHOC2, AC078899.3, RPS15AP10, RP11-271K11.5, RP5-1163L11.2, FRG2GP, ARSK, TACC1P1, APC, RP11-545M17.2, SUN3, NRBF2P1,
ELOCP2, RP11-640B6.1, KRT8P37, RP11-156F23.2, PDCL3P6, CTD-2576D5.3, AC073055.2, HNRNPH3P1, COX5AP2, RPL21P71, RP11-547M24.1, NEMF, OR7E1P, RP11-277I20.3, AE000658.25, NECAP1P2, TAF13P2, RP11-444J21.2, HIGD1AP8, PGGT1BP1, PPIAP13, LRRTM4, HYAL4, RP3-522J7.5, RP11-208G20.3,
SMTNL1, PPIAP24, USP47, CTC-260E6.12, XXYAC-YM21GA2.1, ANKRD66, RPL32P3, SPATA1, OPRM1, ZNF284, SLC3A1, TMEM14EP, KCNV1, OVOL3, BTBD8, ZNF121, RP11-597D13.7, GJA6P, ZNF430, RPS15AP6, KRTAP21-4P, OR8A2P, ZNF616, KRT8P50, AKAP9,
HEATR6, RPL4P6, AC104978.1, ZNF562, RP11-548K12.6, CPLX4, GS1-124K5.2, AP000866.1, RP5-988G15.1, LCE3D, TRIM34, CCDC7, RP11-72B4.2, RP11-232D9.1, CMTR2, RP11-111M22.2, HEMK2, ZNF24, KRTAP4-8, QRSL1P2, SLC18A1, ADAM1B, SACK1C, FRG1KP, LARP1BP2,
KRT18P59, AC063976.7, RP11-674I16.1, RP11-638I2.10, RP11-690G19.4, ZNF654, BROX, RP11-142L4.2, ASB14, SHPRH, TMEM14DP, PARP11, RP3-407E4.4, RP11-278C7.1, RP11-262M14.2, ZNF268, ACTG1P22, RPL15P1, GS1-124K5.10, HAUS6P1, RPS20P15, ZNF790, ZNF815P, DCD, NTNG1
